Organism: Homo sapiens
Source: Enrichr library Rare Diseases GeneRIF ARCHS4 Predictions
Set type: genes associated with a disease
Resource: https://www.ncbi.nlm.nih.gov/gene/about-generif

Genes (200):
PIK3AP1, IRF5, IRF9, CTSZ, BCL3, APOL3, NCF1, OAS3, CD80, CASP4, HLA-C, HLA-DRB1, ARPC1B, RPS6KA1, FCGRT, TNFRSF14, TNFAIP8, LAPTM5, APOL2, SP100, NCF1C, SHFL, PTK2B, TEP1, SLAMF7,
HLA-DMB, CYTH1, WIPF1, HLA-E, IFIH1, HLA-DPB1, FGD2, FCER1G, ISG20, CD53, IL4R, HLA-DRB3, CD4, NFKB2, GBP1, DHX58, SECTM1, TAP1, CD68, DTX3L, ICAM1, MOB3C, CD48, PSMB9, ADORA2A,
PIK3R5, LILRB1, PIK3CD, ARHGAP27, NFKB1, LCP1, MVP, STXBP2, TNIP1, PTPN6, GBP4, SBNO2, LAP3, XAF1, THEMIS2, GPR132, NOD2, GRN, LITAF, LY75, ARHGAP30, TRAF1, LILRB2, XXBAC-BPG246D15.9, CASP1,
NFKBIE, RUNX3, MYO1G, SAMHD1, PRKCD, CD74, MAP4K1, IFI35, IRF1, MYD88, HLA-DPA1, HCK, TNFAIP2, B2M, CD86, TCIRG1, HLA-DQB1, MSC, TICAM1, DOCK2, SLAMF1, OSCAR, MX2, MAN2B1, LSP1,
APOL6, MX1, NINJ1, IL10RA, RFTN1, EHD1, TRIM22, SUSD6, CTSH, LYN, NLRC5, AKNA, PARP12, RHBDF2, SQOR, ADPRH, CD40, CORO1A, RASAL3, FERMT3, OAS2, HLA-DRA, STAT6, LPXN, PARP10,
RASSF5, ZNFX1, MOB3A, CMPK2, IL21R, HCLS1, SLC43A2, TNFSF9, PARP9, OAS1, SOCS1, TSPAN33, CD37, CYBA, CTSS, CYTH4, SP110, CCR5, HLA-DOA, PSD4, NCKAP1L, LGALS9, ZC3H12A, HELZ2, SIGLEC1,
TNFSF10, UNC93B1, ADAM8, NCF2, IRF2, HLA-A, PML, AMPD3, ARHGAP45, CD274, FNBP1, VAV1, RELB, STX11, IFI30, SLC15A3, DUSP2, RNF19B, MGAT1, RAC2, LILRB4, OASL, CSK, PIM3, RHOG,
TFEB, PLEKHO1, TNFRSF1B, IRF7, GMIP, ADA2, JAK3, PILRA, GPSM3, HLA-B, WAS, CCDC88B, LCP2, MCOLN2, DUSP5, IL15RA, GBP2, UBA7, PARP14, HLA-DMA, FMNL1, DENND1C, IFIT3, EPSTI1, TYMP

Set: Autoimmune polyglandular syndrome type 1
